Organism: Homo sapiens
Source: Enrichr library GO Biological Process 2026
Set type: genes annotated to a Gene Ontology biological process
Resource: http://www.geneontology.org/

Genes (23):
- ATF7IP (activating transcription factor 7 interacting protein)
- BEND3 (BEN domain containing 3)
- DNMT3A (DNA methyltransferase 3 alpha)
- DNMT3L (DNA methyltransferase 3 like)
- EHMT1 (euchromatic histone lysine methyltransferase 1)
- EHMT2 (euchromatic histone lysine methyltransferase 2)
- HDAC1 (histone deacetylase 1)
- HELLS (helicase, lymphoid specific)
- MBD1 (methyl-CpG binding domain protein 1)
- MBD2 (methyl-CpG binding domain protein 2)
- MBD3 (methyl-CpG binding domain protein 3)
- MBD3L1 (methyl-CpG binding domain protein 3 like 1)
- MBD3L2 (methyl-CpG binding domain protein 3 like 2)
- MBD3L2B (methyl-CpG binding domain protein 3 like 2B)
- MBD3L3 (methyl-CpG binding domain protein 3 like 3)
- MBD3L4 (methyl-CpG binding domain protein 3 like 4)
- MBD3L5 (methyl-CpG binding domain protein 3 like 5)
- PPM1D (protein phosphatase, Mg2+/Mn2+ dependent 1D)
- SETDB1 (SET domain bifurcated histone lysine methyltransferase 1)
- SIRT1 (sirtuin 1)
- TEX15 (testis expressed 15, meiosis and synapsis associated)
- TRIM28 (tripartite motif containing 28)
- ZNF304 (zinc finger protein 304)

Set: DNA Methylation-Dependent Constitutive Heterochromatin Formation (GO:0006346)
